Organism: Homo sapiens
Source: ChEA3 tissue library, hematopoietic
Content: genes co-expressed with the factor in samples of this tissue

Co-expressed genes (300):
RP11-1195F20.7, ZKSCAN8, ENTREP2, KRTAP5-5, RP11-177A2.5, CENPVL1, RP11-141O19.1, GS1-115G20.2, NKAPL, PTAFR, KRTAP5-7, CT47B1, MED14P1, OR2L6P, SLC39A13, ATXN1L, ZHX3, CFL1P7, RP13-347D8.7, DPRXP1, BMS1P7, RP1-321E8.4, BPIFA4P, TP53INP1, RPL5P27,
MLH3, RPL39P34, MRPL50P4, RP11-745I13.1, PINK1, AGFG1, KLF3, PHKBP1, BCL7B, RPL9P3, IGHV3-22, AC115115.4, ENTPD4, RP11-927P21.11, PTMAP6, GNL1, RP11-45D17.1, ATP5PDP1, RPS7P2, MYCT1, GNA13, KATNA1, YPEL2, C1orf50, NLGN3,
RBPJ, AC093838.4, TNFSF15, WFS1, C1DP2, SF3B3, RP11-1017G21.3, CDH22, CCNL1, WNT4, FUBP1, SERP2, ZNF14, MTMR10, SMTNL1, TVP23CP1, RFPL3, TAB2, RAB8B, B3GALT2, ATPAF1, FDX2, OR2Q1P, SNRPEP7, OR4K4P,
RP4-581O6.1, TRBV7-1, RWDD2B, EIF1, HIPK1, CTD-3018O17.6, ITPRID2, RP11-345K20.2, NUFIP2, SIRT2, DYRK1A, STBD1, RP4-669B10.6, AL358852.1, MECR, ELF4, IGHVII-74-1, CSRNP1, LAS1L, HNRNPA3P10, JMJD6, TCEAL4P1, SLC25A24, LARP1P1, ARFGEF2,
UBE2F-SCLY, CYLD, BCL3, AC067940.1, KLF13, MTND3P10, RP11-734C14.2, GLS2, PELI1, MESTP4, RHOQ, IFT140, GAPDHP40, RP11-67H24.1, AC140725.7, U2AF1, OR4A46P, ZNF304, EIF2AP4, AC003045.1, RPL36P18, CTB-118P15.3, YY1P2, MTND6P21, THAP12P6,
PIM3, SLC16A6, FEM1C, ZNF736P6Y, OR52M2P, ATP2B1, RP11-252I14.1, IGFALS, RP13-977E11.1, TRBV3-2, MAFK, LMTK1, FABP5P6, IST1, AC124914.3, RPL7AP7, RP11-294C11.3, BNIP3P24, CTD-2033A16.2, RP11-357G3.2, ARL14EPL, DFFBP1, ZNF45, RC3H1, RP11-156J23.1,
CNOT4P1, BNIP3P33, HMGN2P22, TAS2R19, RP11-91P24.3, CFHR2, GTF2F2P2, RSRC2, CSGALNACT2, CTD-2207L17.1, SCAF8, WDR20, RP11-398J16.1, SFPQ, TNFAIP3, ZNF391, RPL30P9, CHMP4BP1, LIPI, PLEKHM2, GTPBP1, PHF1, PRDX3P1, ZC3H12A, MPND,
CDK12, TRA2B, RAB20, FIGN, GPD1, PELI2, ZFAND4, RANBP10, RBM39, PSORS1C2, RP11-558F24.2, TAMALIN, TPTE2, RANBP6, AC092580.1, GAL3ST2, CXCL8, CTD-2012B7.1, AP1G1, CCNG2, PLAA, SMG1, NDEL1, RP11-313H3.1, MIDN,
RPL23AP76, PPP1R15A, FOSL2, KRT25, ACOT2, OR1I1, FEM1AP2, HMGN1P30, ARHGAP24, PPIAP23, STEAP1B, RP11-972P1.8, SARAF, LUZP1, AC012065.5, RP11-529J17.1, C3orf80, GDF11, RP11-249L21.2, RP11-471J7.1, AP000769.1, PFKFB3, KLK9, ZFR, KLHL11,
RAB21, ACOT1, PER1, UBAP1, AFF4, ZFP91, BNIP3P32, KLHL15, RIMBP3C, RP11-529G21.3, ZBTB43, SPATA31D2P, REL, BRD2, RIOK3, PALS2, HAPSTR1, FBRS, EMC1, RNF19B, PLCG2, HSH2D, NLGN1, VN1R2, KRT8P46,
ZC3H11A, CNN2P4, CREBRF, EID3, TRPV1, UHMK1, FAM199X, GNA15, UBTFL6, AC105402.3, PPIAP33, JUND, RP11-90K18.1, H1-10, UBQLN1, NAMPT, FAM91A1, MAP2K3, RP11-603J24.7, BNIP3P19, THAP12P3, IFFO2, TLR1, GSDME, AC007563.4,
RP4-654C18.1, PARP4P3, MCL1, JARID2, RPL23AP18, EIF5, ZNF683, WDR26, HCFC2P1, ONECUT1, SMIM29, PHB1P6, RP11-448N11.1, TMPPE, PDCD1, RBM27, RP11-539G18.1, PPTC7, RP11-419N10.5, PYGL, BNIP3P15, ATG7, DENND4C, SH3GLB1, SMCHD1

Transcription factor: RLF (RLF zinc finger)
